# kinetochore organization

Organism: Homo sapiens
Source: Harmonizome dataset GO Biological Process Annotations 2015
Set type: biological process

A process that is carried out at the cellular level which results in the assembly, arrangement of constituent parts, or disassembly of the kinetochore, a multisubunit complex that is located at the centromeric region of DNA and provides an attachment point for the spindle microtubules. (Gene Ontology, GO_0051383)

Genes (12):
CENPT, POGZ, CENPH, CENPF, CENPW, SMC2, CENPE, STRA13, CENPA, SMC4, CENPC, MIS12

Link: http://amigo.geneontology.org/amigo/term/GO:0051383
